PGLS (Homo sapiens): relations recorded in curated interaction databases

PGLS interacts with AAR2 (BioGRID) [PMID 28515276]; ACO2 (BioGRID) [PMID 31536960]; AGR2 (BioGRID) [PMID 30575818]; BLMH (IntAct/BioGRID) [PMID 32296183]; BRD4 (BioGRID) [PMID 35987950]; CCNF (BioGRID) [PMID 36114006]; CLIC1 (BioGRID) [PMID 31536960]; CLIC4 (BioGRID) [PMID 31536960]; DDAH1 (BioGRID) [PMID 31536960]; EFTUD2 (BioGRID) [PMID 28515276]; EWSR1 (BioGRID/HPRD) [PMID 16189514]; FDX1 (BioGRID) [PMID 31536960]; FEN1 (BioGRID) [PMID 31536960]; GCSH (BioGRID) [PMID 31536960]; GLOD4 (BioGRID) [PMID 31536960]; GPI (BioGRID) [PMID 31536960]; GRHPR (BioGRID) [PMID 31536960]; HDHD3 (BioGRID) [PMID 31536960]; HINT2 (BioGRID) [PMID 31536960]; IMPA1 (BioGRID) [PMID 26344197]; IMPA2 (BioGRID) [PMID 26344197]; KRT31 (BioGRID) [PMID 25416956]; KRT40 (BioGRID) [PMID 25416956]; KRTAP10-3 (BioGRID) [PMID 25416956]; KRTAP10-8 (BioGRID) [PMID 25416956].
PGLS interacts with KRTAP10-9 (BioGRID) [PMID 25416956]; KRTAP4-2 (BioGRID) [PMID 25416956]; KRTAP5-9 (BioGRID) [PMID 25416956]; LMNA (BioGRID) [PMID 32344865]; LRRK2 (IntAct) [PMID 31046837]; MAGI1 (IntAct) [PMID 28514442]; MDFI (BioGRID/HPRD) [PMID 16189514, 25416956]; MED20 (BioGRID) [PMID 35831314]; NDUFAB1 (BioGRID) [PMID 31536960]; NOTCH2NLA (BioGRID) [PMID 25416956]; NTRK1 (BioGRID) [PMID 25921289]; NUP35 (BioGRID) [PMID 32344865]; NUP43 (BioGRID) [PMID 32344865]; PARK7 (BioGRID) [PMID 31536960]; PDP1 (BioGRID) [PMID 31536960]; PEBP1 (BioGRID) [PMID 26344197]; PGM1 (BioGRID) [PMID 31536960]; PIH1D1 (BioGRID) [PMID 28515276]; PLEKHA4 (BioGRID) [PMID 31091453]; PLSCR1 (BioGRID/HPRD) [PMID 16189514]; POT1 (IntAct/BioGRID) [PMID 21044950]; PRDX6 (BioGRID) [PMID 31536960]; PRKN (BioGRID) [PMID 35256949, 35987950]; PTPN3 (BioGRID) [PMID 28675297]; RBPMS (BioGRID) [PMID 25416956].
PGLS interacts with RCHY1 (BioGRID) [PMID 25416956]; RIGI (BioGRID) [PMID 32513696]; SNX27 (BioGRID) [PMID 34315543]; SOD1 (BioGRID) [PMID 31536960]; SOX2 (BioGRID) [PMID 34732716]; SSNA1 (BioGRID) [PMID 26344197]; TALDO1 (BioGRID) [PMID 26344197]; TERF1 (IntAct/BioGRID) [PMID 21044950]; TERF2IP (IntAct/BioGRID) [PMID 21044950]; TRIM28 (BioGRID) [PMID 29955894]; TRIM67 (BioGRID) [PMID 36215168]; UNG (BioGRID) [PMID 35831314]; VCP (BioGRID) [PMID 29540532]; ZRANB1 (BioGRID) [PMID 35944360].